gonadal dysgenesis
Saccharomyces cerevisiae S288C, Alliance of Genome Resources disease annotations

A disorder of sexual development that is characterized by a progressive loss of germ cells on the developing gonads of an embryo.

Identifier: DOID:14447
Synonyms: gonadal agenesis; gonadal dysgenesis syndrome
Parent terms: is a disorder of sexual development; is a hypogonadism
Child terms with annotated genes: Perrault syndrome (4); 46,XY complete gonadal dysgenesis (7); 46 XX gonadal dysgenesis (2)
Evidence codes: IEA electronic annotation

Associated genes (1):
- VPS75 (Vps75p): implicated via orthology, IEA based on TSPYL1 (Hsa)

Further genes annotated to more specific terms (13):
- CDC15 (serine/threonine protein kinase CDC15)
- ECM16 (ATP-dependent RNA helicase ECM16)
- FOX2 (bifunctional hydroxyacyl-CoA dehydrogenase/enoyl-CoA hydratase FOX2)
- GCY1 (glycerol 2-dehydrogenase (NADP(+)) GCY1)
- GRE3 (trifunctional aldehyde reductase/xylose reductase/glucose 1-dehydrogenase (NADP(+)))
- HOP2 (Hop2p)
- HTS1 (histidine--tRNA ligase)
- NAM2 (leucine--tRNA ligase NAM2)
- NUP84 (Nup84p)
- PHO8 (alkaline phosphatase PHO8)
- RSM23 (mitochondrial 37S ribosomal protein mS29 RSM23)
- YJR096W (aldo-keto reductase superfamily protein)
- YPR1 (trifunctional aldehyde reductase/carbonyl reductase (NADPH)/glucose 1-dehydrogenase (NADP(+)) YPR1)
